Gene set: celiac disease; wegener's granulomatosis; cervical cancer
Species: Homo sapiens
Database: Harmonizome dataset GAD Gene-Disease Associations
Description: disease cluster belonging to disease group cancer (Genetic Association Database)
Set type: disease
Association: gene-disease associations curated from genetic association studies
Measurement: genetic association by data aggregation from genome-wide association and other genetic association studies

Genes (10):
HLA-A, HLA-B, HLA-C, HLA-DQA1, HLA-DQB1, HLA-DRB1, KIR2DL1, KIR2DL3, KIR3DL1, KIR3DL2
